Nauphoeta cinerea: curated Gene Ontology annotations
Source: UniProt-GOA
Evidence codes: IDA direct assay; NAS non-traceable author statement

mitochondrial small ribosomal subunit (cellular component, GO:0005763)
- P83932 (Periviscerokinin-3): part of, IDA PMID:11279123

structural constituent of ribosome (molecular function, GO:0003735)
- P83932: enables, IDA PMID:11279123

translation (biological process, GO:0006412)
- P83932: involved in, NAS PMID:11279123
